# t-UTP complex

Organism: Gallus gallus
Source: Gene Ontology annotations
Aspect: cellular component
Evidence codes: IBA biological aspect of ancestor; IEA electronic annotation

A protein complex that forms a subcomplex of the 90S preribosome and is required for the subsequent assembly of the rest of the preribosome. In S. cerevisiae, it is composed of Utp5p, Utp4p, Nan1p, Utp8p, Utp9p, Utp10 and Utp15p.

Genes annotated directly (2):
- NOL11 (nucleolar protein 11): part of, IEA
- UTP4 (UTP4, small subunit processome component): part of, IBA; IEA

Identifier: GO:0034455
Synonyms: Nan1p-containing subcomplex of 90S preribosome
Parent terms: is a nuclear protein-containing complex; part of nucleolus
